Osteolysis
Rattus norvegicus, Rat Genome Database disease ontology annotations

Dissolution of bone that particularly involves the removal or loss of calcium.

Identifier: DOID:9006081
Synonyms: Osteolyses
Parent terms: is a bone resorption disease
Child terms with annotated genes: Winchester syndrome (1); Nestor-Guillermo progeria syndrome (1); familial expansile osteolysis (1); Gorham's disease (1); Acro-Osteolysis (11); Osteolysis Hereditary Multicentric (3)
Evidence codes: ISO sequence orthology

Genes annotated directly (10):
- Antxr2 (ANTXR cell adhesion molecule 2): ISO from CTD PMID:12973667
- Ibsp (integrin-binding sialoprotein): ISO from CTD PMID:22407340
- Ifnl1 (interferon, lambda 1): ameliorates, ISO PMID:32488049
- Mmp2 (matrix metallopeptidase 2): ISO PMID:16542393
- Mmp7 (matrix metallopeptidase 7): ISO PMID:15894268
- Pthlh (parathyroid hormone-like hormone): ISO from CTD PMID:11054717
- Spp1 (secreted phosphoprotein 1): ISO from CTD PMID:22407340
- Tnf (tumor necrosis factor): ISO from CTD PMID:15878362
- Tnfrsf11b (TNF receptor superfamily member 11B): ISO from CTD PMID:12548581
- Tnfsf11 (TNF superfamily member 11): ISO from CTD PMID:18606716

Further genes annotated to more specific terms (17):
Ctsk Tnfrsf11a Lemd3 Ctsc Banf1 Mmp14 Zmpste24 Notch2 Smad4 Pdgfrb Lpcat2 Mafb Tbx15 Mmp9 Lmna Ddr2 Phgdh
